Organism: Homo sapiens
Source: Enrichr
Each entry lists proteins that physically interact with the named protein or belong to its complex.

PICALM, HNRNPM, FUS, HNRNPL, HNRNPH1, UBAP2L, HNRNPH3, HNRNPAB (HNRNPDL)
PTBP1, HNRNPL, SFPQ, HNRNPH3, HNRNPAB (HNRNPD)
COMMD9, COMMD10, COMMD3, COMMD4, CCDC93 (COMMD5)
GLE1, TMEM214, SUMO1, NUP35, NUP153, NUP210, NUP133 (NUP43)
PRPF6, PRPF8, SF3A3, PRPF31, ACIN1, SRSF6, SF3A1, SF3B2 (WBP11)
SET, DHX30, IMP3, ZKSCAN8, RPS5, GZF1, NOP53 (ZNF574)
SF3A2, SF3A3, ZCRB1, SF3A1, SF3B2 (SF3B4)
PSMD12, PSMD14, PSMC3, PSMD4, UCHL5, PAAF1 (PSMD13)
NEXN, MYO5A, MYH9, COBL, TWF1, SORBS2, CORO1C (SPECC1)
NEXN, MYH9, CORO1C, LIMA1, PPP1CB (MISP)
MYO1C, UBXN2A, AFAP1, ACTG1, MYH9, LRRFIP2, LIMA1, PPP1CB (TMOD3)
CNOT6L, CNOT6, CNOT3, CNOT9, CNOT11, CNOT12 (CNOT2)
HNRNPM, HNRNPK, SFPQ, HNRNPA1L2, EIF4H, HNRNPAB (HNRNPH3)
RAD51AP1, PHLPP1, WDR48, PHLPP2, DMWD, WDR20 (USP46)
USP8, GAREM1, GAB2, GAB1, PTPN23, AKAP10 (GRAP2)
RPS27, RPS15, RPL36AL, RPL3, RPL21, ATP5F1A, ATP5F1C, NAP1L1 (RPL22L1)
GLE1, UBE2I, SUMO1, NUP35, NUP210, NUP133 (TMEM214)
TSG101, UBAP1, MVB12A, VPS37B, VPS37C, VPS37A (VPS28)
GABARAP, GABARAPL1, MID1, GYG2, GYS1 (STBD1)
POLR3B, CRCP, POLR3D, POLR1C, POLR3H (POLR3C)
POLR1A, POLR1B, POLR1D, POLR2F, GPN3 (CD3EAP)
PSMD13, PSMD12, PSMD5, PSMD14, PSMC3, PSMD4, UCHL5, PAAF1 (PSMC2)
PSMD12, PSMD14, PSMD4, PAAF1, TPD52L1 (PSMC3)
MYO1C, TMOD3, NEXN, MYH9, LIMA1, RAI14, DBN1 (SVIL)
DAP3, MRPS21, MRPS33, MRPS22, MRPS7 (MRPS28)
CNOT6L, CNOT6, CNOT3, CNOT11, CNOT12 (RQCD1)
CNOT6L, CNOT6, CNOT2, CNOT3, CNOT9, CNOT11, TOB2, CNOT12 (CNOT7)
SEPTIN9, ANLN, CDC42EP4, SEPTIN2, SEPTIN5, SEPTIN6 (SEPT11)
SPC24, PMF1, NUF2, KNL1, ZWINT (SPC25)
RTF2, TBK1, CASP2, TANK, AZI2 (BBOX1)
COL18A1, POGLUT1, ARSB, ARSK, SGSH (SIAE)
MCM4, MCMBP, MCM6, MCM7, DNMT1, MCM2, MCM3 (MCM5)
FLCN, DPY19L1, STXBP4, SMURF2, SMURF1, WWC2, HECW1, RBCK1 (LDLRAD4)
INO80C, INO80E, ACTR5, INO80, UCHL5 (NFRKB)
TAF12, TAF10, SUPT20H, TAF9B, SUPT3H (TADA1)
LMX1B, LDB1, LMO4, LHX1, SSBP2, ISL1, SSBP4, ISL2 (SSBP3)
LMX1B, LDB1, LMO4, ISL1, ISL2, SSBP4 (SSBP2)
SKA1, STXBP5, NAPA, STX7, TRPM7 (SNAP29)
POLR3D, POLR1C, POLR2E, POLR2F, POLR2G, RPAP2 (GPN1)
MYO1C, PPP1R18, MYH9, LIMA1, DBN1 (GSN)

Collection: huMAP
